# gga-miR-9b-5p

Organism: Gallus gallus
Source: miRDB v6.0
Method: targets predicted by MirTarget, scored from 50 to 100; a score above 80 is most likely real

Predicted targets, score 80 to 90 (5):
B3GALT2, NAA15, SLC7A5, TBX5, XKR6

Predicted targets, score 90 to 100 (3):
- CEP120 (centrosomal protein 120)
- GPER1 (G protein-coupled estrogen receptor 1)
- ROCK1 (Rho-associated, coiled-coil containing protein kinase 1)

Transcript models since retired from RefSeq, score 80 or more (4):
XM_015294159, XM_015294830, XM_015294832, XM_417326
